Organism: Homo sapiens
Source: GTRD 20.06 (part 1 of 4)
Method: at least one ChIP-seq meta-cluster of the factor in the promoter, -1000 to +100 bp from the transcription start site

Bound genes (9856):
A1BG, A1BG-AS1, A2M, AAAS, AACS, AAGAB, AAK1, AARD, AARS2, AARSD1, AASDHPPT, AASS, AATF, ABCA15P, ABCA2, ABCA5, ABCA7, ABCB10, ABCB9, ABCC1, ABCC10, ABCC11, ABCC12, ABCC4, ABCC5,
ABCC8, ABCD1, ABCD3, ABCE1, ABCF1, ABCG1, ABCG2, ABCG4, ABHD11, ABHD12B, ABHD13, ABHD14B, ABHD17A, ABHD17B, ABHD3, ABHD4, ABHD5, ABI3BP, ABITRAM, ABL2, ABLIM2, ABLIM3, ABRACL, ABRAXAS1, AC001226.1,
AC002310.2, AC002401.3, AC002456.1, AC002480.4, AC003102.1, AC003666.1, AC003986.2, AC004241.4, AC004771.3, AC004771.4, AC004803.1, AC004817.2, AC004817.3, AC004837.3, AC004839.2, AC004895.1, AC005224.1, AC005261.2, AC005288.1, AC005304.1, AC005332.1, AC005332.4, AC005342.1, AC005342.2, AC005486.1,
AC005520.5, AC005523.1, AC005703.1, AC005730.3, AC005736.2, AC005753.1, AC005779.2, AC005828.3, AC005912.2, AC005972.1, AC005972.3, AC006064.5, AC006116.10, AC006116.7, AC006449.6, AC006450.1, AC006483.2, AC006504.7, AC006581.2, AC007405.2, AC007405.3, AC007527.1, AC007540.1, AC007563.2, AC007566.1,
AC007637.1, AC007638.1, AC007671.1, AC007686.3, AC007731.3, AC007834.1, AC007878.1, AC007881.3, AC007950.1, AC008115.3, AC008403.3, AC008443.4, AC008572.1, AC008622.2, AC008667.3, AC008667.4, AC008676.1, AC008686.1, AC008735.2, AC008738.1, AC008750.5, AC008764.6, AC008805.2, AC008875.1, AC008897.2,
AC009065.1, AC009093.4, AC009126.1, AC009133.2, AC009133.4, AC009163.1, AC009163.7, AC009309.1, AC009403.2, AC009486.1, AC009487.1, AC009487.3, AC009509.2, AC009570.1, AC009652.1, AC009686.1, AC009720.1, AC009812.1, AC009961.1, AC010198.1, AC010266.2, AC010271.2, AC010319.3, AC010327.5, AC010504.1,
AC010654.1, AC010761.6, AC010913.1, AC010969.1, AC010997.3, AC011495.3, AC011601.1, AC011603.3, AC011747.2, AC011815.1, AC011815.2, AC012150.1, AC012313.7, AC012358.3, AC012368.1, AC012456.2, AC012485.1, AC012640.3, AC012676.3, AC013394.1, AC013731.1, AC015722.2, AC015726.2, AC015795.1, AC015813.4,
AC015849.2, AC015917.2, AC016027.1, AC016257.1, AC016738.1, AC016773.1, AC017083.1, AC018521.3, AC018653.1, AC018761.2, AC018766.1, AC018767.2, AC018926.2, AC019131.1, AC019131.2, AC019254.1, AC020558.1, AC020558.2, AC020658.3, AC020659.2, AC020765.2, AC020907.4, AC020910.5, AC020978.3, AC021188.1,
AC021491.1, AC022034.4, AC022098.2, AC022098.4, AC022113.1, AC022154.1, AC022167.2, AC022364.1, AC022509.3, AC022509.4, AC022535.1, AC023034.2, AC023421.2, AC023509.3, AC023632.5, AC024257.1, AC024267.6, AC024563.1, AC025271.4, AC025287.2, AC025766.1, AC026271.3, AC026770.1, AC026803.2, AC027088.1,
AC027237.4, AC027449.1, AC027682.6, AC034102.3, AC034206.1, AC037486.1, AC040914.1, AC040934.1, AC044802.2, AC044849.1, AC048383.1, AC051619.8, AC053503.5, AC055811.3, AC060765.1, AC063926.1, AC064801.1, AC067930.1, AC068025.1, AC068389.2, AC068418.1, AC068473.5, AC068790.6, AC068831.6, AC069148.1,
AC069185.1, AC069209.1, AC073263.2, AC073283.2, AC073342.2, AC073508.3, AC073842.2, AC073957.1, AC074050.2, AC074212.1, AC078846.1, AC078883.2, AC079075.1, AC079174.1, AC079305.1, AC079336.1, AC079447.1, AC079834.2, AC079988.1, AC080013.5, AC080129.1, AC084018.1, AC084018.2, AC084082.1, AC084398.2,
AC084809.1, AC084876.1, AC087190.2, AC087260.1, AC087289.2, AC087362.1, AC087393.2, AC087477.4, AC087521.3, AC090115.1, AC090791.1, AC090957.1, AC091053.1, AC091133.3, AC091271.1, AC091588.1, AC092059.1, AC092117.1, AC092119.3, AC092140.2, AC092143.2, AC092431.1, AC092435.1, AC092574.2, AC092590.1,
AC092667.1, AC092675.2, AC092720.1, AC092807.3, AC092868.2, AC092944.1, AC093152.1, AC093249.2, AC093277.1, AC093503.1, AC093512.1, AC093620.1, AC093865.1, AC093904.1, AC093916.1, AC096536.2, AC096577.1, AC096736.3, AC098587.1, AC098828.2, AC098850.2, AC098934.4, AC099314.1, AC099524.1, AC099550.1,
AC099681.2, AC099811.5, AC100778.3, AC100830.2, AC103563.2, AC103591.3, AC103724.3, AC104063.1, AC104123.1, AC104564.2, AC104564.3, AC104564.4, AC104662.2, AC104777.1, AC104984.2, AC105206.1, AC105390.1, AC106028.2, AC106739.1, AC106864.1, AC106874.1, AC107905.1, AC108058.1, AC108134.2, AC108463.2,
AC108488.2, AC108868.2, AC110285.6, AC110769.2, AC113194.1, AC113398.2, AC114271.1, AC114488.3, AC115102.1, AC118553.1, AC118555.1, AC120498.9, AC121761.2, AC124069.1, AC124276.1, AC125494.1, AC127002.2, AC128687.2, AC128709.1, AC131009.3, AC132872.1, AC133550.3, AC133552.5, AC134043.2, AC134312.3,
AC134349.1, AC134682.1, AC134772.1, AC135048.2, AC135050.5, AC135178.4, AC135371.1, AC136475.8, AC138207.4, AC138512.1, AC139887.4, AC142472.1, AC209154.1, AC233992.3, AC239868.3, AC242426.2, AC242426.3, AC243312.1, AC243585.2, AC243829.1, AC245014.3, AC245052.1, AC245164.1, ACAA1, ACACA,
ACACB, ACAD10, ACAD11, ACADM, ACAP2, ACAP3, ACAT1, ACBD3, ACBD4, ACBD5, ACBD7, ACCS, ACER3, ACIN1, ACKR2, ACO1, ACOT11, ACOT13, ACOT7, ACOT8, ACOX1, ACOX3, ACOXL, ACP1, ACR,
ACSF2, ACSF3, ACSL3, ACSL4, ACSS2, ACSS3, ACTB, ACTG1, ACTG1P25, ACTN1, ACTN4, ACTR10, ACTR1A, ACTR1B, ACTR2, ACTR3, ACTR5, ACTR6, ACVR1B, ACVR2A, ACY1, ACYP1, ACYP2, AD000671.3, ADAD1,
ADAM11, ADAM15, ADAM17, ADAM19, ADAM32, ADAM5, ADAM9, ADAMTS1, ADAMTS12, ADAMTS14, ADAMTS3, ADAMTS5, ADAMTS6, ADAMTS7, ADAMTSL3, ADAMTSL4, ADAP1, ADAP2, ADAR, ADAT1, ADAT2, ADCK1, ADCK2, ADCY10P1, ADCY3,
ADCY4, ADCY6, ADCY6-DT, ADCY7, ADCY9, ADD1, ADGRA3, ADGRB2, ADGRB3, ADGRD1, ADGRE3, ADGRF3, ADGRG1, ADGRL1-AS1, ADGRL2, ADH5, ADHFE1, ADIPOR1, ADIPOR2, ADK, ADM, ADNP, ADNP-AS1, ADNP2, ADO,
ADORA2A, ADORA2B, ADPGK, ADPRS, ADRM1, ADTRP, AEBP2, AEN, AF107885.2, AF111167.1, AF131215.6, AF213884.3, AFAP1L1, AFF1, AFF3, AFF4, AFG3L1P, AFG3L2, AFP, AFTPH, AGAP1, AGAP3, AGBL1, AGBL5, AGBL5-AS1,
AGFG2, AGK, AGK-DT, AGL, AGMAT, AGO1, AGO3, AGO4, AGPAT3, AGPAT4, AGPAT5, AGPS, AGPS-DT, AGTPBP1, AHCY, AHCYL1, AHCYL2, AHI1, AHI1-DT, AHNAK, AHR, AHRR, AHSA1, AIDA, AIF1L,
AIFM2, AIFM3, AIMP2, AK1, AK2, AK3, AK4, AK5, AK7, AKAP1, AKAP1-DT, AKAP10, AKAP2, AKAP3, AKAP5, AKAP7, AKAP8, AKIRIN1, AKNA, AKR1A1, AKR1D1, AKT1S1, AKT2, AKT3, AKTIP,
AL009050.1, AL020996.1, AL021153.1, AL021707.4, AL022313.2, AL022323.3, AL023806.1, AL023881.1, AL031275.1, AL031432.3, AL031595.3, AL031651.2, AL031665.2, AL031709.1, AL031710.2, AL033384.2, AL035404.2, AL049541.1, AL049569.1, AL049796.1, AL049829.2, AL050403.2, AL080276.2, AL080317.1, AL109945.1,
AL117332.1, AL117379.1, AL118556.1, AL121578.3, AL121761.1, AL121906.1, AL132712.1, AL133304.2, AL133492.1, AL133499.1, AL133551.1, AL135924.2, AL136131.3, AL136172.1, AL136181.1, AL136301.1, AL136982.7, AL137026.1, AL137071.1, AL137078.2, AL137802.2, AL137856.1, AL138767.1, AL138831.1, AL138831.2,
AL138895.1, AL138966.2, AL138995.1, AL139022.2, AL139099.4, AL139142.1, AL139161.1, AL139286.2, AL139288.1, AL139317.1, AL139412.1, AL139420.2, AL139424.1, AL157371.1, AL157400.5, AL157813.1, AL158211.3, AL160291.1, AL161421.1, AL161640.1, AL161668.1, AL161729.1, AL161756.1, AL161785.3, AL162231.2,
AL162258.2, AL162311.3, AL162386.2, AL162511.1, AL162713.1, AL352977.1, AL353651.1, AL353708.1, AL353708.3, AL353771.1, AL353801.3, AL353803.4, AL355075.3, AL355075.4, AL356441.1, AL356488.2, AL356489.1, AL356859.1, AL356966.1, AL357033.3, AL357078.1, AL357314.1, AL358472.4, AL358790.1, AL359182.1,
AL359397.1, AL359636.1, AL359710.1, AL359878.1, AL360012.1, AL360270.3, AL365184.1, AL365295.1, AL365436.2, AL390774.2, AL391069.3, AL391262.1, AL391335.1, AL392046.1, AL392172.1, AL442128.2, AL445493.3, AL445645.1, AL449423.1, AL450992.1, AL451085.1, AL512288.1, AL512598.1, AL513314.2, AL589843.1,
AL590714.1, AL592494.2, AL627171.1, AL645924.1, AL663074.1, AL671710.1, AL691432.2, AL732292.2, ALAD, ALCAM, ALDH16A1, ALDH1A2, ALDH1B1, ALDH1L1, ALDH3A1, ALDH3A2, ALDH4A1, ALDH7A1, ALDOA, ALDOC, ALG1, ALG10B, ALG2, ALG3, ALG5,
ALG6, ALG9, ALKAL1, ALKBH3-AS1, ALKBH4, ALKBH5, ALKBH7, ALOX5AP, ALOXE3, ALPK1, ALS2, ALYREF, AMBRA1, AMD1, AMDHD1, AMDHD2, AMFR, AMIGO1, AMIGO2, AMOTL2, AMPD2, AMPH, AMZ2, ANAPC10, ANAPC11,
ANAPC13, ANAPC2, ANAPC4, ANAPC7, ANG, ANGEL1, ANGEL2, ANGPT1, ANGPT2, ANGPTL2, ANGPTL4, ANGPTL6, ANHX, ANKAR, ANKDD1A, ANKEF1, ANKFY1, ANKH, ANKHD1, ANKIB1, ANKLE2, ANKRD1, ANKRD10, ANKRD11, ANKRD12,
ANKRD13A, ANKRD13B, ANKRD13C-DT, ANKRD17, ANKRD17-DT, ANKRD18B, ANKRD24, ANKRD29, ANKRD31, ANKRD33B, ANKRD34A, ANKRD35, ANKRD36, ANKRD40, ANKRD42, ANKRD42-DT, ANKRD49, ANKRD50, ANKRD52, ANKRD54, ANKRD60, ANKS1A, ANKS3, ANKS6, ANKZF1,
ANLN, ANO10, ANO2, ANO6, ANO8, ANP32A, ANP32E, ANPEP, ANTKMT, ANTXR2, ANXA11, ANXA2, ANXA2R-AS1, ANXA3, ANXA4, ANXA5, ANXA6, ANXA7, AOPEP, AOX1, AP000347.2, AP000350.5, AP000547.3, AP000553.3, AP000692.2,
AP000697.1, AP000757.2, AP000769.2, AP000864.1, AP000894.4, AP000944.1, AP001062.2, AP001063.1, AP001107.2, AP001107.3, AP001107.5, AP001160.2, AP001178.1, AP001363.2, AP001412.1, AP001432.1, AP001437.1, AP001453.1, AP001496.2, AP001604.1, AP001615.1, AP001625.2, AP001922.3, AP002008.1, AP003392.4,
AP003718.1, AP003900.1, AP005057.1, AP005121.1, AP005329.3, AP006287.2, AP006621.1, AP1AR, AP1B1, AP1G1, AP1G2, AP1M2, AP1S1, AP2A1, AP2M1, AP2S1, AP3D1, AP3M1, AP3M2, AP3S1, AP3S2, AP4B1, AP4M1, AP4S1, AP5M1,
AP5S1, APAF1, APBB2, APBB3, APC2, APCDD1L, APCDD1L-DT, APEH, APEX2, APH1A, APH1B, APIP, APLF, APLP1, APMAP, APOA5, APOBEC3D, APOLD1, APOLTP, APOOL, APP, APP-DT, APPL1, APPL2, APTR,
APTX, AQP7, ARB2A, AREG, AREL1, ARF1, ARF3, ARF6, ARFGEF1-DT, ARFIP1, ARHGAP1, ARHGAP10, ARHGAP18, ARHGAP21, ARHGAP23, ARHGAP25, ARHGAP26, ARHGAP28, ARHGAP29, ARHGAP29-AS1, ARHGAP33, ARHGAP4, ARHGAP40, ARHGAP5, ARHGDIA,
ARHGEF1, ARHGEF11, ARHGEF17, ARHGEF19, ARHGEF2, ARHGEF25, ARHGEF37, ARHGEF39, ARHGEF40, ARHGEF9, ARID1A, ARID1B, ARID3A, ARID3B, ARID4A, ARID5A, ARIH1, ARIH2OS, ARK2N, ARL1, ARL14EP, ARL16, ARL4A, ARL4D, ARL5A,
ARL6IP4, ARL6IP5, ARL6IP6, ARMC1, ARMC10, ARMC2, ARMC5, ARMC6, ARMC8, ARMC8P1, ARMC9, ARMCX2, ARMH1, ARMH3, ARMH4, ARNT, ARNT2, ARNT2-DT, ARPC1A, ARPC3, ARPC4, ARPC4-TTLL3, ARPIN, ARPIN-AP3S2, ARPP19,
ARRB2, ARRDC1-AS1, ARRDC2, ARRDC3, ARSI, ARSJ, ARV1, ARVCF, ASAH2B, ASAP1, ASAP1-IT2, ASAP2, ASAP3, ASB1, ASB13, ASB15-AS1, ASB6, ASCC2, ASF1A, ASF1B, ASH2L, ASIC2, ASL, ASPH, ASPHD1,
ASPSCR1, ASRGL1, ASXL1, ASXL2, ATAD2, ATAD2B, ATAD5, ATAT1, ATE1, ATF3, ATF4, ATF5, ATF6, ATF6-DT, ATF7-NPFF, ATF7IP, ATG10, ATG101, ATG12, ATG13, ATG14, ATG16L2, ATG3, ATG9A, ATIC,
ATL2, ATL3, ATM, ATMIN, ATN1, ATOSA, ATOSB, ATOX1, ATP10D, ATP11B, ATP11C, ATP13A2, ATP13A3, ATP1A1, ATP1A1-AS1, ATP1A2, ATP1B3, ATP23, ATP2A2, ATP2B1, ATP2B1-AS1, ATP2B4, ATP2C1, ATP2C2, ATP5F1A,
ATP5F1B, ATP5F1D, ATP5F1E, ATP5MC2, ATP5MC3, ATP5MJ, ATP5PB, ATP5PD, ATP5PDP1, ATP5PF, ATP5PO, ATP6AP2, ATP6V0A1, ATP6V0B, ATP6V0C, ATP6V0CP3, ATP6V0D1, ATP6V0D1-DT, ATP6V0E2, ATP6V1B2, ATP6V1C2, ATP6V1D, ATP6V1E2, ATP6V1F, ATP6V1G1,
ATP6V1G3, ATP6V1H, ATP8A1, ATP8B2, ATP9B, ATPAF1, ATPAF2, ATPSCKMT, ATR, ATRAID, ATRX, ATXN10, ATXN1L, ATXN2L, ATXN7, ATXN7L1, ATXN7L2, ATXN7L3, ATXN7L3B, AURKC, AUTS2, AVEN, AVL9, AVPR1A, AVPR1B,
AVPR1B-DT, AXL, AZIN1, AZIN2, B3GALNT2, B3GALT9, B3GAT3, B3GLCT, B3GNT2, B3GNT7, B4GALNT1, B4GALNT2, B4GALNT3, B4GALT3, B4GALT4, B4GALT5, B4GALT7, B4GAT1, B4GAT1-DT, B9D1, BAALC, BABAM2, BACC1, BACE1, BAD,
BAG2, BAG3, BAG5, BAMBI, BANF1, BANP, BARD1, BAX, BAZ2A, BAZ2B, BBC3, BBIP1, BBS2, BBS4, BBS7-DT, BBX, BCAN, BCAP29, BCAP31, BCAR3, BCAS4, BCAT2, BCDIN3D, BCL10, BCL2,
BCL2A1, BCL2L1, BCL2L11, BCL2L12, BCL2L13, BCL2L2, BCL2L2-PABPN1, BCL3, BCL6, BCL7A, BCL7B, BCL7C, BCL9L, BCLAF1, BCRP2, BCS1L, BDH1, BDKRB2, BDNF, BEAN1, BECN1, BEND3, BEND6, BEND7, BFSP2,
BGLAP, BHLHE41, BICC1, BICD1, BICD1-AS1, BICD2, BICRA, BICRA-AS2, BICRAL, BID, BIN1, BIN3, BIRC2, BIRC3, BIRC5, BIRC6, BIVM, BLCAP, BLM, BLMH, BLOC1S1, BLOC1S3, BLTP1, BLTP3A, BLTP3B-DT,
BLVRA, BMAL1, BMI1, BMP1, BMP2, BMP3, BMP4, BMPER, BNC1, BNC2, BNIP1, BNIP2, BNIP3, BNIP3L, BNIP3P10, BNIP3P14, BOC, BOD1, BOD1L1, BOLA1, BOLA3, BOLA3-DT, BOP1, BORA, BORCS7,
BORCS8, BPIFA4P, BPNT1, BPTF, BRAF, BRAT1, BRCA1, BRCA2, BRD2, BRD3, BRD3OS, BRD4, BRD9, BRF1, BRINP1, BRINP3, BRINP3-DT, BRIX1, BRK1, BRME1, BRMS1, BROX, BRSK1, BRWD1, BSCL2,
BSDC1, BSG, BSN-DT, BSPRY, BTBD1, BTBD19, BTBD2, BTBD3, BTBD6, BTBD7, BTBD9, BTD, BTF3L4, BTG2, BTG2-DT, BTG3, BTNL12P, BTRC, BUD31, BX284668.6, BYSL, BZW1, BZW1-AS1, C10orf143, C10orf67,
C10orf67-AS1, C10orf90, C10orf95-AS1, C11orf24, C11orf87, C11orf91, C11orf98, C12orf42, C12orf75, C12orf76, C14orf119, C14orf132, C14orf93, C15orf61, C16orf86, C17orf113, C17orf58, C17orf75, C18orf32, C19orf12, C19orf38, C19orf47, C19orf48P, C19orf53, C19orf67,
C1orf146, C1orf159, C1orf174, C1orf21, C1orf21-DT, C1orf216, C1orf220, C1orf35, C1orf52, C1orf53, C1orf56, C1orf74, C1QBP, C1QL4, C1QTNF1, C1QTNF6, C1RL, C1S, C2, C20orf144, C21orf58, C21orf91, C2CD2L, C2CD5, C2orf15,
C2orf42, C2orf92, C3orf18, C3orf38, C3orf70, C3orf85, C4orf36, C4orf46, C5orf22, C5orf24, C5orf63, C6orf132, C6orf136, C6orf47, C6orf52, C6orf62, C6orf89, C7orf25, C8G, C8orf44, C8orf58, C8orf76, C9, C9orf40, C9orf43,
C9orf50, C9orf72, C9orf78, C9orf85, CA11, CA2, CA9, CAAP1, CAB39, CABIN1, CABLES2, CACHD1, CACNA1A, CACNA1G, CACNA1G-AS1, CACNA2D1, CACNA2D4, CACNB2, CACNB4, CACTIN, CAD, CALCB, CALCOCO2, CALD1, CALHM3,
CALHM5, CALM1, CALM3, CALR, CAMK1, CAMK1D, CAMK2D, CAMK2N1, CAMK4, CAMKK1, CAMKK2, CAMKMT, CAMSAP2, CAMTA1, CAMTA2, CAND1, CANT1, CAP1, CAP1P2, CAPG, CAPN1, CAPN1-AS1, CAPN15, CAPN2, CAPN3,
CAPN5, CAPN7, CAPNS1, CAPRIN2, CAPS2, CARD11, CARD19, CARF, CARM1, CARMIL1, CARMIL2, CARMIL2P1, CARS2, CASC2, CASC20, CASC3, CASKIN2, CASP2, CASP3, CASP4LP, CASP6, CASP7, CASP9, CAST, CASTOR3P,
CASZ1, CATSPERG, CATSPERH, CAV1, CAV2, CAV2-DT, CBFA2T2, CBLB, CBX3, CBX3P2, CBX6, CBX7, CBY1, CC2D1A, CCAR2, CCDC102B, CCDC106, CCDC107, CCDC110, CCDC112, CCDC117, CCDC12, CCDC122, CCDC126, CCDC127,
CCDC13, CCDC13-AS2, CCDC137, CCDC14, CCDC144A, CCDC144NL, CCDC146, CCDC149, CCDC157, CCDC159, CCDC167, CCDC18, CCDC191, CCDC24, CCDC25, CCDC28B, CCDC3, CCDC34, CCDC38, CCDC43, CCDC51, CCDC7, CCDC71, CCDC71L, CCDC77,
CCDC8, CCDC82, CCDC86P2, CCDC88A, CCDC88B, CCDC89, CCDC9, CCDC91, CCDC92, CCDC97, CCHCR1, CCL27, CCM2L, CCN1, CCN2, CCN5, CCNA2, CCND1, CCND2, CCND3, CCNE2, CCNG2, CCNI, CCNL1, CCNT2,
CCNY, CCNYL1, CCP110, CCR1, CCR10, CCSAP, CCT2, CCT5, CCT6A, CCT6P1, CCT6P2, CCT7, CCT8, CD101-AS1, CD109-AS1, CD163, CD24, CD247, CD248, CD24P5, CD2BP2, CD300A, CD300LG, CD320, CD34,
CD40, CD44, CD46, CD5, CD55, CD59, CD63, CD63-AS1, CD7, CD72, CD81, CD84, CD8A, CDAN1, CDC123, CDC14B, CDC20, CDC20-DT, CDC25B, CDC25C, CDC27, CDC37, CDC37L1, CDC37L1-DT, CDC42,
CDC42BPG, CDC42EP3, CDC42EP4, CDC42SE1, CDC42SE2, CDC45, CDC50A, CDC73, CDCA2, CDCA3, CDCA5, CDH13-AS2, CDH18, CDH18-AS1, CDH20, CDH22, CDH3, CDH6, CDHR2, CDHR3, CDK11B, CDK13, CDK14, CDK15, CDK16,
CDK17, CDK18, CDK19, CDK2, CDK20, CDK2AP1, CDK3, CDK5R1, CDK5R2, CDK5RAP1, CDK5RAP3, CDK6, CDK6-AS1, CDK7, CDK9, CDKAL1, CDKL1, CDKL5, CDKN1A, CDKN1B, CDKN1C, CDKN2A, CDKN2AIP, CDKN2B, CDKN2B-AS1,
CDKN2C, CDKN2D, CDKN3, CDON, CDPF1, CDRT8, CDS1, CDSN, CDT1, CDV3, CDX1, CEACAM19, CEBPB, CEBPB-AS1, CEBPD, CEBPG, CEBPZOS, CELF1, CELF6, CEMP1, CENATAC, CENPA, CENPB, CENPBD1P, CENPE,
CENPF, CENPN, CENPO, CENPP, CENPQ, CENPS, CENPS-CORT, CENPT, CENPV, CENPX, CEP120, CEP126, CEP128, CEP170, CEP192, CEP250, CEP350, CEP55, CEP57, CEP63, CEP68, CEP70, CEP78, CEP83, CEP83-DT,
CEPT1, CERK, CERS2, CES2, CETN3, CETN3-AS1, CFAP100, CFAP100-DT, CFAP119, CFAP20DC-AS1, CFAP210, CFAP221, CFAP251, CFAP263, CFAP298, CFAP298-TCP10L, CFAP410, CFAP418, CFAP43, CFAP44, CFAP45, CFAP57, CFAP61, CFAP77, CFAP97,
CFAP97D2, CFL2, CFLAR, CGGBP1, CGRRF1, CHAF1A, CHAF1B, CHAMP1, CHCHD3, CHCHD7, CHD2, CHD4, CHD8, CHD9, CHD9NB, CHERP, CHFR, CHGB, CHIC2, CHID1, CHLSN, CHM, CHMP1B, CHMP1B2P, CHMP2A,
CHMP3, CHMP4A, CHMP4B, CHMP6, CHMP7, CHN1, CHPF2, CHPT1, CHRD, CHRM1, CHRM3-AS2, CHROMR, CHST10, CHST11, CHST13, CHSY1, CHTF18, CHTF8, CHTOP, CHUK, CIAO1, CIAO2B, CIART, CIB2, CIBAR2,
CIC, CIDEA, CIDECP1, CILP2, CIMAP1B, CIMIP5, CINP, CIP2A, CIRBP, CISD2, CISD3, CISH, CITED2, CKAP2, CKAP2L, CKAP4, CKB, CKLF, CKLF-CMTM1, CKMT2-AS1, CKS1B, CKS2, CLASP1, CLASP2, CLASRP,
CLCN3, CLCN6, CLDN10, CLDN12, CLDN17, CLDN6, CLDND1, CLEC11A, CLEC16A, CLEC2D, CLEC4M, CLEC4OP, CLIC1, CLIC4, CLIC5, CLK1, CLK2, CLK3, CLMB, CLMP, CLN6, CLN8, CLN8-AS1, CLNS1A, CLOCK,
CLP1, CLPB, CLPTM1, CLPTM1L, CLSTN1, CLTA, CLTB, CLTC, CLTCL1, CMBL, CMC2, CMIP, CMKLR2, CMPK1, CMTM3, CMTM4, CMTM7, CMTR1, CMTR2, CMYA5, CNBD2, CNBP, CNEP1R1, CNGA1, CNGB1,
CNIH2, CNIH3, CNN3, CNNM4, CNOT1, CNOT11, CNOT12, CNOT2, CNOT4, CNOT6L, CNOT7, CNOT9, CNP, CNPPD1, CNRIP1, CNST, CNTFR-AS1, CNTN3, CNTNAP2, CNTNAP5-DT, COA3, COA4, COA5, COA6, COA7,
COA8, COASY, COCH, COG1, COG2, COG3, COG4, COG5, COG8, COIL, COL11A2, COL12A1, COL14A1, COL16A1, COL18A1, COL19A1, COL1A1, COL21A1, COL24A1, COL27A1, COL3A1, COL4A1, COL4A2, COL5A1, COL6A1,
COL6A2, COL6A4P1, COL7A1, COL9A2, COLGALT1, COLQ, COMMD1, COMMD10, COMMD3, COMMD3-BMI1, COMMD7, COMT, COP1, COPG2, COPRS, COPS2, COPS3, COPS5, COPS6, COPS7A, COPS7B, COPS8, COPZ1, COPZ2, COQ10A,
COQ7, COQ7-DT, COQ8A, COQ8B, CORO1C, CORO2B, CORO6, CORO7, COX10, COX10-DT, COX15, COX16, COX17, COX18, COX20, COX4I2, COX5A, COX5B, COX6C, COX7A2L, COX7B, COX7C, COXFA4L2, CPA4, CPAP,
CPB2-AS1, CPD, CPEB1, CPEB1-AS1, CPEB2, CPEB2-DT, CPEB3, CPEB4, CPED1, CPLANE1, CPLANE2, CPLX1, CPM, CPNE2, CPNE8, CPOX, CPSF1, CPSF3, CPSF7, CPT1C, CPT2, CR559946.1, CRABP2, CRACD, CRACDL,
CRADD, CRAMP1, CRAT, CRBN, CREB3, CREB3L2, CREB3L4, CREB5, CREBBP, CREBZF, CREG1, CREG2, CRELD2, CREM, CRIM1, CRIP2, CRIPT, CRISPLD2, CRLF3, CROCCP2, CROCCP3, CRTC1, CRTC2, CRTC3, CRTC3-AS1,
CRY1, CRY2, CRYBG1, CRYBG2, CRYBG3, CRYL1, CRYZL1, CS, CSE1L-DT, CSF1, CSGALNACT2, CSGALNACT2-DT, CSK, CSKMT, CSMD2, CSNK1A1, CSNK1D, CSNK1E, CSNK1G1, CSNK1G2, CSNK2A2, CSNK2B, CSPG4, CSPP1, CSRNP2,
CSRP2, CSTF1, CSTF2T, CSTPP1, CT62, CT70, CTAGE1, CTBS, CTC1, CTCF, CTDP1, CTDP1-DT, CTDSPL, CTF1, CTH, CTHRC1, CTIF, CTNNB1, CTNNBIP1, CTNND2, CTPS1, CTR9, CTSA, CTSB, CTSC,
CTSF, CTSH, CTSL, CTSS, CTTN, CTTNBP2, CTU2, CUEDC1, CUL2, CUL3, CUL4A, CUL7, CUL9, CUTC, CWC15, CWC22, CWC25, CWF19L2, CXCL2, CXCL3, CXCL8, CXorf38, CXXC5, CYB561A3, CYB561D1,
CYB5D1, CYB5D2, CYB5R3, CYB5R4, CYBA, CYBC1, CYBRD1, CYC1, CYCSP3, CYLD, CYLD-AS1, CYMP, CYP1B1, CYP1B1-AS1, CYP1D1P, CYP20A1, CYP27B1, CYP2J2, CYP2U1, CYP46A1, CYP4F26P, CYP4F29P, CYP51A1-AS1, CYRIB, CYTH1,
CYTH2, CYTH3, CYTOR, CYYR1, CZIB, CZIB-DT, D2HGDH, DAAM1, DAB2, DAB2IP, DACT1, DAG1, DAGLA, DAGLB, DALRD3, DANCR, DAP3, DAPK2, DAPK2-AS1, DARS1, DARS1-AS1, DAZAP1, DAZAP2, DAZL, DBF4,
DBF4B, DBI, DBN1, DBNDD1, DBNDD2, DBNL, DBP, DCAF1, DCAF11, DCAF12, DCAF16, DCAF4, DCAF5, DCAF6, DCAF8, DCAKD, DCBLD2, DCK, DCLK2, DCLRE1A, DCLRE1B, DCLRE1C, DCP1B, DCTD, DCTN1,
DCTN3, DCTN4, DCUN1D1, DCUN1D2, DCUN1D3, DCUN1D4, DDAH1, DDB1, DDB2, DDHD1, DDHD1-DT, DDHD2, DDI1, DDI2, DDIAS, DDIT3, DDIT4L, DDR1, DDX1, DDX11, DDX11-AS1, DDX11L17, DDX17, DDX18, DDX19B,
DDX23, DDX24, DDX25, DDX28, DDX31, DDX39A, DDX3X, DDX41, DDX46, DDX47, DDX5, DDX51, DDX54, DDX55, DDX59, DDX60L, DEAF1, DECR1, DECR2, DEDD, DEF6, DEFB121, DEFB124, DEGS2, DEK,
DENND11, DENND1A, DENND1B, DENND2D, DENND4A, DENND5B, DENND5B-AS1, DENND6A, DENND6A-DT, DENND6B, DENR, DEPDC1, DEPDC4, DEPDC5, DERA, DERL1, DESI2, DET1, DEUP1, DFFB, DGAT1, DGCR8, DGKA, DGKD, DGKE,
DGKH, DGKQ, DGKZ, DGUOK, DHCR24, DHCR7, DHFR, DHH-AS1, DHODH, DHPS, DHRS12, DHRS13, DHRS3, DHRS4-AS1, DHRS7, DHRS7B, DHTKD1, DHX16, DHX29, DHX30, DHX33, DHX34, DHX36, DHX40, DIABLO,
DIAPH1, DIAPH3, DICER1-AS1, DIDO1, DIP2A, DIP2B, DIP2C, DIPK1A, DIPK2A, DIRC3, DIS3, DIS3L, DIS3L-AS1, DISC1, DISP2, DKK3, DKKL1, DLC1, DLEU2, DLG2, DLG3, DLG5, DLGAP4, DLGAP4-AS1, DLGAP5,
DLST, DLX1, DLX2, DLX2-DT, DLX4, DMAC2L, DMAP1, DMC1, DMGDH, DMKN, DMPK, DMRTB1, DMTF1, DMTF1-AS1, DMWD, DMXL1, DMXL2, DNAAF1, DNAAF10, DNAAF19, DNAAF3, DNAAF8, DNAH10, DNAH17, DNAH7,
DNAI1, DNAI4, DNAI7, DNAJA1, DNAJA2, DNAJA2-DT, DNAJA3, DNAJB1, DNAJB11, DNAJB12, DNAJB13, DNAJB14, DNAJB2, DNAJB4, DNAJB5, DNAJB5-DT, DNAJB5P1, DNAJC1, DNAJC10, DNAJC11, DNAJC13, DNAJC14, DNAJC18, DNAJC2, DNAJC22,
DNAJC25, DNAJC25-GNG10, DNAJC27, DNAJC27-AS1, DNAJC28, DNAJC3, DNAJC3-DT, DNAJC4, DNAJC5, DNAJC6, DNAJC7, DNAJC9-AS1, DNAL1, DNAL4, DNASE1, DNLZ, DNM1, DNMBP, DNMT1, DNMT3A, DNMT3B, DNPEP, DNPEP-AS1, DNPH1, DNTTIP1,
DNTTIP2, DOC2A, DOCK2, DOCK4, DOCK5, DOCK7, DOCK7-DT, DOK1, DOK4, DONSON, DOP1B, DORIP1, DOT1L, DPF1, DPF2, DPF3, DPH5, DPH5-DT, DPH6, DPH6-DT, DPH7, DPP3, DPP4, DPP8, DPP9,
DPY19L1, DPY19L2, DPY19L2P3, DPY19L3, DPY19L3-DT, DPY19L4, DPYD, DPYD-AS1, DR1, DRAM1, DRAM2, DRAP1, DRC1, DRC10, DRC3, DRC4, DRC5, DRC9, DRG1, DRG2, DROSHA, DSCAM-IT1, DSCAML1, DSCC1, DSE,
DST, DSTYK, DTD2, DTNB, DTNBP1, DTWD1, DTWD2, DTX3, DTX3L, DUS1L, DUS2, DUS4L, DUSP1, DUSP10, DUSP14, DUSP15, DUSP16, DUSP18, DUSP19, DUSP23, DUSP3, DUSP4, DUSP5, DUSP6, DUSP7,
DUSP8, DUX4L17, DVL1, DVL2, DVL3, DXO, DYM, DYNC1H1, DYNC1I2, DYNC1LI1, DYNC1LI2, DYNC1LI2-DT, DYNC2H1, DYNC2I2, DYNLL1, DYNLRB1, DYNLT2B, DYNLT3, DYNLT5, DYRK1A, DYRK1B, DYRK2, DYRK3, DYRK3-AS1, DYRK4,
DYSF, DYTN, DZANK1, DZIP1L, E2F4, E2F6, EAF1, EAPP, EARS2, EBAG9, EBF2, EBF4, EBLN3P, EBNA1BP2, EBPL, ECD, ECE1, ECE2, ECEL1P2, ECHDC1, ECHDC2, ECI1, ECM1, ECPAS, ECSIT,
EDA2R, EDARADD, EDC4, EDDM13, EDEM3, EDF1, EDIL3, EDIL3-DT, EEA1, EED, EEF1A1, EEF1A1P39, EEF1AKMT3, EEF2, EEFSEC, EEIG1, EEIG2, EEPD1, EFCAB12, EFCAB13, EFCAB5, EFEMP2, EFHC1, EFL1, EFNA3,
EFNA5, EFNB1, EFNB2, EFNB3, EFTUD2, EGFL6, EGFLAM, EGFLAM-AS5, EGFR, EGLN2, EGLN3, EGR1, EHBP1, EHBP1L1, EHD2, EHD4, EHF, EHHADH, EHHADH-AS1, EHMT1, EHMT2, EI24, EIF1AD, EIF1B, EIF2AK1,
EIF2AK2, EIF2AK3, EIF2AK3-AS1, EIF2AK3-DT, EIF2AK4, EIF2B1, EIF2D, EIF3B, EIF3F, EIF3H, EIF3J, EIF3J-DT, EIF3L, EIF4A1P1, EIF4A2, EIF4A3, EIF4B, EIF4E, EIF4E1B, EIF4E3, EIF4EBP1, EIF4ENIF1, EIF4G1, EIF4G2, EIF4G3,
EIF4H, EIF5, EIF5A2, EIF5B, EIF6, EIPR1, ELAC1, ELAC2, ELAVL1, ELF1, ELFN1-AS1, ELK3, ELK4, ELL2, ELMO2, ELMOD1, ELMOD2, ELOA, ELOA-AS1, ELOB, ELOC, ELOCP22, ELOVL1, ELOVL6, ELP1,
EMBP1, EMC1, EMC1-AS1, EMC10, EMC2, EMC3, EMC4, EMC7, EME2, EMG1, EMG1-1, EMID1, EMILIN1, EML1, EML2, EML3, EML4, EML5, EML6, EMP1, EMP3, EMX1, ENC1, ENGASE, ENHO,
ENKD1, ENKUR, ENO3, ENOPH1, ENOX1, ENPP1, ENPP2, ENPP3, ENPP5, ENSA, ENSG00000004866, ENSG00000064489, ENSG00000105793, ENSG00000105889, ENSG00000106540, ENSG00000111671, ENSG00000111850, ENSG00000118976, ENSG00000119812, ENSG00000120341, ENSG00000124224, ENSG00000124593, ENSG00000130703, ENSG00000131152, ENSG00000133961

Factor: ERCC6 (ERCC excision repair 6, chromatin remodeling factor)
